microfibril
Macaca mulatta, Gene Ontology annotations

Extracellular matrix components occurring independently or along with elastin. Thought to have force-bearing functions in tendon. In addition to fibrillins, microfibrils may contain microfibrillar-Associated Proteins (MFAPs): MFAP1, MFAP2 (also known as MAGP-1), MFAP3, MFAP4, and MFAP5 (also known as MAGP-2).

Identifier: GO:0001527
Synonyms: extended fibrils
Parent terms: is a supramolecular fiber; part of elastic fiber
Aspect: cellular component
Evidence codes: IBA biological aspect of ancestor; IEA electronic annotation

Genes annotated directly (2):
- MFAP5 (microfibril associated protein 5): is active in, IBA
- MFAP2 (microfibril associated protein 2): is active in, IBA | located in, IEA | part of, IEA

Genes annotated directly: located in, IEA (10):
HSPG2, MFAP1, THSD4, FBN2, FBN1, COL6A2, MFAP4, COL6A1, COL16A1, LTBP1
